Organism: Homo sapiens
Source: Harmonizome dataset Pathway Commons Protein-Protein Interactions
Set type: interacting protein
Association: protein-protein associations from low-throughput or high-throughput protein-protein interaction data
Measurement: association by data aggregation

Genes (1191):
TBL1XR1, NUP107, XRN1, HSP90AA2P, HIRA, PIP4P1, ACTN4, SART3, IGF2BP2, PURA, SKP1, RTCB, MED12L, GNAO1, EIF4G3, COLGALT1, SRSF1, IGF2BP1, PABPC4, LMAN2, HSP90AB2P, DSP, HNRNPR, MDN1, DBN1,
SF3B1, CUL4A, HDLBP, AIMP1, ACIN1, PRKAG1, STXBP2, SERPINH1, SMARCB1, ATG13, VIM, HSPA9, TARBP2, SSR1, ANLN, METTL13, MYBBP1A, RPS25, SPTLC1, CARS1, ARAP1, RBM7, ARGLU1, PSMD12, ALDH1B1,
RPL22, RPL36, THOC2, H2BC13, ANKRD28, NCOR1, ELMO2, CCT6A, ICAM2, PRKACB, SREK1, TUBGCP3, ERLIN2, RPN2, MAP2K2, WDR77, GEMIN6, POLR2A, PSMC3, HSP90AA1, COPS5, SEC23A, CAPZA1, TPP1, PMS1,
SGPL1, RPS6KA1, ANXA7, CDC27, RCOR1, PYCR3, FEN1, SLC25A13, ERCC6L, UMPS, CSTF3, PTK2B, RBMX, VPS33A, CCT5, DDX46, RBM45, PICALM, RBBP7, KIF4A, ATP5PO, NUP93, USP5, BCL7C, ULK2,
DMAP1, HNRNPC, CSK, EXOSC6, RIOK1, GTF3C3, HEATR3, AP1B1, SNRPD3, PABPC1, ZNF281, CDC5L, CPT1A, EBNA1BP2, RPS13, PSMD3, DIAPH3, PELO, RAD50, DHCR24, DDX19A, MYO9A, TUBB, CKAP5, ATP2B1,
CUL4B, DDX47, ATP2A2, MAP2K3, HNRNPA0, LRRC8C, FYTTD1, GTPBP1, CCT7, MAPKAP1, CCNB1, GFPT1, DDX17, KIF5A, RAVER1, RING1, PSMD1, POLR1C, NDC80, NUF2, ATP2B4, ACTR1A, IQGAP3, HNRNPH1, IKBKG,
GNA13, EIF3F, VPS36, ARCN1, GSDME, G3BP2, NCAPD3, CEPT1, EIF4A3, P4HA1, SMC3, PPP1CB, UBD, ROCK2, PTBP2, WDR6, ETF1, EPPK1, SF3B4, FANCD2, HSP90AA4P, HTATSF1, NPM1, DYNC1I2, UBR5,
VPS51, KIF5B, PCBP2, ACTR2, ATAD1, POLR3E, USO1, ATP5F1D, WDR33, SLC3A2, COPS6, ETFA, WAPL, NEK9, UBA7, NELFB, YWHAH, NACC1, GIMAP5, SCAF8, SLC25A6, SMARCC1, USP44, SEH1L, TWF1,
PUF60, SHOC2, EXOC5, CHD3, TUBG1, TAB1, CHI3L1, ATP5F1B, INTS1, ZWILCH, DTYMK, MED16, MSH6, SMARCA2, PRPF40A, HIC2, RPP30, PSMA1, MTA3, MOGS, ARFIP1, CYRIA, SCYL2, TAF5L, NCSTN,
NCAPG, PHGDH, PTPN14, DDX5, WRNIP1, ABCF3, PDCD6IP, NFIC, HNRNPM, TNPO1, EGFR, NEDD8, HIGD1A, RPAP1, ITPK1, PSMB4, SIRT1, PSMA4, RPN1, PTGES3, EXOC3, IPO5, BID, MAD1L1, DNAJC9,
CTNND1, EXOC4, MAPK3, PPP6R1, BRIX1, ATP6V1B2, BLM, HSPA8, CHTF18, SHROOM3, TNPO2, PAXIP1, ATP5PF, CAND1, ATP2B2, CLNS1A, BABAM2, PLRG1, FASN, SEPTIN7, EXOC1, HDAC1, EIF2S1, ATR, YWHAB,
ITGB2, PSMD6, POLE, LRPPRC, TUBB4A, SEC63, SUCLG1, SRSF11, ANAPC7, PSMA3, EXOC7, GTF2I, STK24, PRMT1, KTN1, SNX2, GULP1, HNRNPU, WASHC5, PUM1, M6PR, UPF2, SNRPE, ORC2, EHD4,
RB1CC1, ORC3, ERCC3, TAF12, LRRC4, MYO1F, CETN2, PFKP, PPP1CC, ESYT2, PRP4K, BTRC, TIAL1, LRRC40, ELF2, HNRNPA1, FASTKD4, RBBP4, ATP2B3, FBXW8, AURKA, SSBP3, PSMD7, UBL4A, TUBB4B,
DPM1, LENG9, SF3B3, SEC61A1, EXOC2, RPS18, MARS1, PRKAA1, CDC23, CAPN2, NDUFS2, HARS1, ARHGEF2, APEH, SRPRA, RTN4, HUWE1, CCT2, TMOD3, DIDO1, GNA12, PSMD2, QARS, U2AF1, AFG3L2,
RBM39, MCTS1, PSMB1, ESYT1, DLST, RANBP1, GNAI2, SMARCE1, MED12, KDM1A, ZMPSTE24, CDC73, KIF2C, SEPTIN9, TIMM50, SFI1, PPM1D, ATP2A3, ARF5, CDKN2AIP, DPF2, TRIP13, IQGAP2, SRP68, EIF3I,
TPX2, PLIN3, MATR3, GARS1, STAG1, XPO5, SRRM2, PSMD11, SRSF2, SLC1A5, POGZ, RXRB, YY1, LANCL1, OXSR1, CLGN, SRSF3, BABAM1, BZW2, EIF2S2, HSP90AB1, ATP1A4, EIF5B, SF3B2, LMNA,
TUBGCP2, NAP1L1, NCAPD2, DYNC1LI1, GNAS, IMPDH2, LPCAT2, DHCR7, SNRPA1, ILK, PARVB, CNOT3, PSMA7, UCHL5, PRKDC, NUDT21, CARD10, PSMD14, GNPDA1, TRIM21, GATAD2A, DOCK8, SCFD2, CETN3, PSMB5,
MPP2, DAGLB, CDC20, NCOR2, MYO5C, STAB1, EIF2D, PDCD2, SLC39A7, PPP1CA, RNF213, API5, WDR26, SDHA, DDX39A, CNTNAP1, HDAC2, ATP5PD, KMT2D, GCN1, CHD8, PLS3, CTPS1, FKBP8, HSPA5,
PCBP1, MYO15B, HNRNPA3, PARP4, HLTF, AQR, PDHB, GNAT3, GFPT2, ABCD1, ARHGEF7, TSG101, MAPK1, NSF, ACTL6A, GALK1, HSPB1, SRRM1, TMEM192, THOC1, KHDRBS1, RUVBL1, GCDH, DHX9, TAF15,
MCM7, CKAP4, MYC, EEF2, CHP1, NUP153, EIF4B, IKBKB, ATP5PB, CAMK2D, OXA1L, SMC2, SMN2, TRAP1, AGO2, XPO6, EEF1A1, RBBP5, WDR5, RPL19, SUPT16H, AKAP8L, EIF3E, MSN, CWC15,
PWP1, PRKACA, TUBGCP4, SLC25A12, PPP2R2A, NRG1, HNRNPA2B1, DCTN2, SLC25A24, PABPN1, ZC3HC1, PTBP1, PUM2, PTGES2, GEMIN4, DNAJB6, SERPINB8, PPP6C, MED4, AHCY, COPA, AARS1, PRKAA2, HAUS7, COPG2,
POLR2B, SRSF7, SEC24C, TRMT1L, KRR1, CPSF7, PRKCD, PRKAB2, CAP1, PRPF19, BRD2, HNRNPUL1, PPP2R1B, MSH3, COPB2, BUB3, RBM4, ACLY, HADHA, CCNT1, BUB1B, KTI12, ELP1, ACSL3, RAD21,
RPS6KA3, SRP19, TANC2, USP49, F7, SLIT2, CCN1, DDX42, FUS, NIBAN1, TOX4, EEF1G, MAX, TUBAL3, NRF1, ARHGEF1, TMPO, CHD1L, PPP5C, CPSF1, GTF3C5, POLD1, AFG2A, TARS1, RFC4,
DDX6, HSP90AB4P, EIF2B4, OGDHL, IARS1, MORF4L1, IDH3A, LRRC1, TRRAP, ATG7, CERS2, YEATS4, ELAVL1, NUP155, MAGEE2, SPTAN1, PSTPIP2, SENP3, DDX19B, SHCBP1, GNAL, EEF1D, ATP1A2, RPLP0, AKAP8,
CPSF6, LCP1, ETV6, DOCK1, SSUH2, HNRNPAB, SNW1, RNF17, NOMO1, SNRPD1, LRRC47, TNPO3, GOLGB1, SNRNP200, MACF1, FAF1, PSMC2, CLTC, DNAJC13, PSME4, DYNC1H1, ALDH18A1, TNFAIP2, MYH9, SRSF6,
CAPG, PFKM, IK, SHPRH, PPA2, KARS1, EPS8L2, HBS1L, ACOT8, PIK3R4, ANXA11, INTS8, GTPBP4, MBD3, ATP5F1C, FERMT1, LPCAT1, WDR18, HELLS, PKP3, CEP57, DDX41, RBM10, SQOR, RPL23A,
UQCRC2, PRMT5, MORF4L2, UBE2N, MCM4, RPS6KB2, ERLIN1, ACTG1, KPNA1, TUFM, VPS35, USP24, PABPC3, TRIM28, DDX23, COPB1, PRCC, KPNA4, EIF3B, SND1, CLASP1, SYNCRIP, TRUB1, MVP, CDK1,
SRSF4, CSE1L, SUPV3L1, NELFCD, IDH2, ALAD, RNGTT, CANX, XRN2, GNA14, SRP14, LONP1, GRK3, PLOD1, PNN, EFTUD2, ATP6V1A, PSMD13, PPP6R2, MTA2, ACTB, GANAB, SLC7A9, SMC1A, OAT,
CYRIB, ACTN2, EHMT1, CFTR, KPNB1, PSMD4, RNH1, ATM, NR2C2, STAG2, ERCC1, NDUFS1, SH3BP1, SARS1, CARD9, SLC7A5, GSPT1, PPFIA1, HSD17B12, ATAD3A, PLEC, TNRC6B, RFC3, LMO7, SLC27A4,
GPS2, DYNC1LI2, XRCC6, LRWD1, KANSL1, GLRX3, CORO7, STIP1, IDH3G, MLKL, CREB1, EIF4G2, XPOT, CUL1, RNPEP, RANGAP1, CNOT12, RUVBL2, EIF3L, TLN1, CSDE1, EIF4ENIF1, DNAJA2, VCP, ATP1A1,
HSPD1, BRD8, SRSF5, MYCBP, PLS1, ACTN3, CCT4, HSPA6, PRR4, YTHDC2, TRIP12, USP10, GART, KIF21A, MAP7, MLH1, PPP2R5E, AGO3, DNM2, NBN, PAK4, SNRNP40, YWHAE, PPP2R1A, SMARCD1,
BRD7, SNRPA, PARP1, XPO4, COXFA4, PPP2CB, SCRIB, RFC5, NUDC, ARFGEF1, SNRPB2, HNRNPD, EMD, SNX12, ATRX, PCNT, RAD18, INTS6, IQGAP1, DDB1, SFPQ, TPR, PPP6R3, SLC25A5, NOLC1,
MRE11, SETX, SNAPC4, TAF9, ENAH, ARL1, MRPS34, RPS6KA4, EHD1, RFC2, RNF32-DT, YARS2, STAT3, FKBP5, CHD4, EWSR1, ATP6V1H, CPNE3, VASP, YLPM1, CCT3, ARF4, CYFIP2, AGPAT5, NOL3,
ABCB7, XRCC5, VPS33B, DNM3, PSMC1, PLOD3, PELP1, NRDC, KNL1, COPS3, DDX52, GNAI3, TUBB1, RPL31, XRCC4, NDUFS3, COPG1, DARS1, RTN3, NF1, TMEM33, DOCK5, DRG1, FANCI, DICER1,
IRAK1, SYMPK, MYO9B, SMC4, IDH3B, NUP37, ILF3, IPO8, ARFGEF2, RBM17, KIFBP, VDAC2, BCAS2, CDC16, ERAL1, ADK, ATP5MF, TARDBP, HNRNPK, U2AF2, UBA5, CPSF4, ATAD3C, FLNA, PDCD1,
MEPCE, APP, OLA1, FAR1, DOCK2, NUP133, DNAJA3, YWHAQ, UBN1, SNUPN, SUMO1, FBXW7, EPB41L3, ATAD3B, HAT1, HACL2, ANAPC2, USP15, RPS3, CNOT10, GTF3C1, OTOP2, MAGED2, BTAF1, PSMA2,
ILKAP, DDX39B, RFX1, AP2B1, RAF1, OGDH, BAG6, HMGB3, CLP1, SURF4, MELK, DCTN1, CTNNA1, FUBP1, SRP54, NR2F2, SPTBN1, SRP72, PLK1, NONO, NAT10, TECR, HEXB, ASS1, RNF130,
UBE2Q1, DIMT1, AFG2B, XPO1, PDLIM7, INTS12, AGO1, TAOK1, AP3B1, KIF27, CDK3, DEPDC7, PDHA1, NIPBL, PRKAB1, GAPDH, ILF2, PSMC5, SUGT1, CAT, NCAPH, EXOSC10, FIP1L1, UBE2S, GMPS,
RRM1, TSC22D1, MCM2, COPE, OPLAH, RACGAP1, SFXN3, HSPA12A, SLC25A11, FDFT1, PPM1G, ZBTB7C, RBM14, SLC25A3, RPL12, ADNP, POLR3D, DDX1, WIZ, EDC4, NFKB2, ARID1A, RPS6KA2, ALDH1L2, KCTD12,
PSMA5, THRAP3, TCP1, UBA1, RPL38, CDK12, LAS1L, TTC27, CPSF2, C1QBP, ATP2A1, FAF2, GTF3C4, DDX20, RBM15, RPS27, PKN2, SSR4, GRK2, DDX3X, BUB1, RALY, TUBB3, CHEK1, PAK1,
SCAMP3, MYO1E, PPP2R2D, EIF4G1, LDLRAP1, HIP1R, UBR2, TUBA1C, PAICS, ALDH2, LARS1, HNRNPF, RPS20, HADHB, EEFSEC, IPO7, PRPF8, USP48, SHC1, NIBAN2, SCYL1, RANBP2, SF3A3, CCT8, ACTG2,
DPYSL2, CHD7, SIN3A, EIF3G, NDUFA5, PCF11, DNM1, SART1, CLINT1, MAP2K4, MAP2K7, CTPS2, GTF3C2, MSH2, GNB3, VRK1, DHX8, RPS14, TUBA4A, MCM6, NR2F6, AASDHPPT, MTREX, UPF1, ZNF326,
ECT2, INTS13, MMS19, RPL4, U2SURP, EIF3D, PSMC4, BZW1, HASPIN, IRS4, TOP1, XPO7, PSMC6, CSNK1D, GATAD2B, BAZ1A, LUC7L2, PTBP3, AHNAK, HSP90B1, RFX5, NOP56, TTK, PFKL, IPO4,
PLAA, FBL, KIF11, RPL7A, ATXN10, SLC25A1, NSUN5, NDUFA8, RPL23, KIF5C, ACTN1, CTTN, RPL3, PREB, EIF4A2, RPL24, POLR2E, TUBA3E, SF3A1, ZNF638, AURKB, TUBB8, DNAJA1, SMARCA5, CPSF3,
MARK2, ATP1A3, CYB5R1, IDH1, SLIRP, PRKAG2, CA9, TOP2A, FHOD1, FBXW11, BCLAF1, CYFIP1, OTULINL, INTS3, USP39, YBX3, ABCF1, SMARCAD1, EP400, KPNA2, CETN1, CHERP, EIF2S3, PARVA, CNOT11,
SEC31B, CDK9, DNM1L, SQSTM1, ERGIC3, SEC23B, PDIA6, UBE3C, IPO13, BCR, SF3A2, LIMS1, DDX21, GLDC, HSPH1, KHSRP, ZNF121, EIF3H, NUP85, NUCLEOLIN, THAP1, RPL13, SNRNP70, DDOST, UBE2M,
ANAPC1, EIF4A1, PSMB3, SUN2, UBC, CDC37, UNC45A, TLN2, ANKRD52, RPS27L, IMMT, VARS1, MRPS22, OBSL1, DHX15, APBB1IP, BRD4, SMARCC2, PBRM1, CNOT1, NCKAP1L, RARS1, ATL3, PRPF6, PRPF3,
ARHGAP4, RIF1, RAE1, KLC1, ATP4A, IKBIP, RPL8, TBC1D15, AASS, SMCHD1, PPT1, SPEN, RNF2, DIAPH1, SCCPDH, RPS19

Set: IPO9
importin 9.  (NCBI Entrez Gene Database, 55705)
Link: http://www.ncbi.nlm.nih.gov/gene/55705
